Organism: Mus musculus
Source: Enrichr library MGI Mammalian Phenotype Level 4 2024
Set type: genes associated with a phenotype
Resource: http://www.informatics.jax.org/

Genes (25):
- Grik3 (glutamate receptor, ionotropic, kainate 3)
- Sstr2 (somatostatin receptor 2)
- Mxd3 (Max dimerization protein 3)
- ZNF236
- Ccn3 (cellular communication network factor 3)
- Ccr8 (C-C motif chemokine receptor 8)
- Lmod3 (leiomodin 3 (fetal))
- Dlg1 (discs large MAGUK scaffold protein 1)
- Col27a1 (collagen, type XXVII, alpha 1)
- Vldlr (very low density lipoprotein receptor)
- Ptp4a3 (protein tyrosine phosphatase 4a3)
- Rbm20 (RNA binding motif protein 20)
- Gpatch3 (G patch domain containing 3)
- Clasp1 (CLIP associating protein 1)
- Kif9 (kinesin family member 9)
- Dact1 (dishevelled-binding antagonist of beta-catenin 1)
- Kat8 (K(lysine) acetyltransferase 8)
- Nlrx1 (NLR family member X1)
- Arhgap28 (Rho GTPase activating protein 28)
- Tnfrsf11b (tumor necrosis factor receptor superfamily, member 11b (osteoprotegerin))
- Stag1 (STAG1 cohesin complex component)
- Odf2l (outer dense fiber of sperm tails 2-like)
- Chmp2b (charged multivesicular body protein 2B)
- Rbm10 (RNA binding motif protein 10)
- Pole2 (polymerase (DNA directed), epsilon 2 (p59 subunit))

Set: Blind Uterus MP:0009084
